NES (Homo sapiens): relations recorded in MSigDB transcription factor motif sets

NES has its expression controlled by REPIN1; TEAD1; TFAP4.